hsa-miR-323-5p
Homo sapiens, Harmonizome dataset TargetScan Predicted Nonconserved microRNA Targets

Link: http://www.targetscan.org/cgi-bin/targetscan/vert_70/targetscan.cgi?mirg=hsa-miR-323-5p
Set type: microRNA
Association: target gene-microRNA associations predicted using nonconserved miRNA seed sequences
Measurement: association by computational motif search

Genes (411):
BCAM, ZNF354A, SLC25A26, TGFBRAP1, CYLD, G0S2, NUDT5, RNF103, SLC15A2, TNF, RFLNB, GLRB, ZNF20, CYP2C18, NIFK, TREML4, FYB1, PGAP6, C1orf74, DLEC1, CCDC80, INPP5J, SLC28A1, NKX2-1, ZBED2,
LSM3, UQCRC1, PGAP2, ZNF331, ALDH3B1, ZBTB9, EIF2B5, ERCC1, EXO5, VCPKMT, SLC6A16, GK, LCOR, UQCR10, CDH8, MYO1H, TRIM26, GIMAP4, LILRB5, TMEM266, PRPS2, MARCHF4, GLRX3, G6PC3, CRACR2A,
ZNF704, SAMD9L, SLC36A2, C1orf162, B4GALNT3, NAPEPLD, BBX, PARM1, GSG1L, ELOVL5, SLC13A4, RET, SNX22, RGL1, MCOLN3, DCUN1D5, CCDC71, DLX4, TRIM34, CSAG3, ATAT1, TRIM6-TRIM34, KRT1, NUP160, ZNF135,
GABRE, ITSN2, BEST2, WFIKKN2, C19orf38, TRAM1, PGM5, PYGB, SCNN1G, SEZ6, FAXDC2, PRRT4, RGL3, ITIH4, COL26A1, ARPC4, ALPL, PDK2, FAM153B, NCAM1, CTPS2, IST1, PGAM5, MBL2, KIF26A,
CREBBP, DPM1, FUT3, CDK6, CRP, FBXL19, B3GNT7, KIF14, FZR1, PTPN18, DCAF16, KMT5B, MYCN, ZNF154, SLC39A8, CHP2, ACE, HGF, PCBP4, MTREX, COG7, KRT20, SLC26A9, KLHL8, TTC39C,
PCDHB4, CST4, SLA2, PRUNE2, CRHR2, SHOX2, PLIN4, MTMR14, RNF157, OAS2, SDK2, SLC5A1, C9orf85, C20orf141, FBXO45, TPH1, FLT4, ARL13A, CGNL1, PPP1R12A, ADARB1, SLC6A5, CCDC85C, GPR153, RSKR,
KRT74, GNAO1, PCDH1, DVL1, DNAJC24, CCND1, BTN2A2, NAV3, BTN2A1, MCC, HLA-E, CRB1, ARAP1, SPINK2, PDE6H, SLC16A14, PNMA8A, PITPNM2, RIOK2, ATP1B3, MFAP2, RNPC3, SURF6, UTRN, SEPTIN6,
SLC16A5, SLC60A1, SLAMF6, LARP6, PLIN5, DGKD, ARHGAP35, SEMA4A, ZNF90, TEX29, ZNF547, OSBP2, CLP1, VPS13B, CMTM4, LPCAT1, UNC5D, ADAP2, MYO16, CRISPLD1, ATP6V0C, CAPN13, LINC01565, HDAC5, PPT2,
FLG2, ANAPC4, KCNG4, SCN3B, IPO4, CD27, POP4, DTWD1, EPPIN-WFDC6, REG3A, GFER, DDAH1, CAPN6, ABCC9, SLC18A1, TGM2, TFCP2L1, BEAN1, ADGRA1, SSH1, IGSF23, PLEKHH1, CASP7, ZC3HC1, RASA1,
AJAP1, ZFP64, MAPK9, FZD6, ULK2, NANOS1, SSC4D, ZNF814, GSPT2, ABCF1, RCSD1, RAB11FIP5, FADD, CD47, ZNF577, UNC5A, NDUFAF5, PDGFA, KRTAP1-5, UBE2J1, TMC2, RNF185, FAM81A, DUT, USP8,
PRDX3, COL5A2, DMXL2, PKIG, KRT79, GORASP2, PKHD1, IQCE, FAM110B, PVR, SIX5, DPH6, GLUD1, CD177, CD276, WNT1, FBLIM1, WDFY3, THRA, THRB, EFCC1, SMYD1, USP30, CC2D2A, BBS2,
SLC13A3, CEBPG, FANCB, SLC4A8, GPN1, SLC22A23, MARCHF11, HPS1, EGFR, ZNF74, PHOX2A, KLK15, IL9R, RHOBTB1, AMZ1, TMEM192, COMMD6, WIPF1, GPR61, CCR5, WSCD1, C8orf33, GATA5, PPP1R9B, TMEM203,
PCNX3, POLE, KCTD5, FNDC1, PRMT2, APOA4, SLC25A23, FERMT1, SLC22A9, LOC100130705, MYL9, HSPA5, MSL3, ABCA2, USP45, PUSL1, ANKRD46, ZNF862, TSPAN17, SLC35B4, IL31RA, ONECUT2, KCNJ14, ENDOD1, CLIC2,
GABRA5, SNX25, CNTF, CAPN12, CST5, FUT8, KIF1B, SSR1, SEC16A, DIPK2A, USP5, RAB4A, JAG2, ZFP14, CTIF, PPHLN1, KIF16B, CST2, ACAP2, MTCH1, LRRC27, VCAN, GATA1, RASAL1, IFI16,
CRX, BMERB1, DLL4, CPN2, OPTC, FMO2, DOK4, UTP25, LMBR1L, CDC42EP1, ASAP2, PNMA3, TUBB4B, FBXO48, ITPRID2, MTDH, TMTC3, HOPX, RPP30, AK2, ZNF614, CD44, SGK1, PLAAT2, ARGFX,
RPS6KL1, IKBKB, CAPN11, TEDDM1, ELSPBP1, UBR2, GLG1, GLS2, RTRAF, RBBP6, EPO, EGR4, RAB18, VXN, SLC35D3, PPIA, AKR7A3, FOXF2, ATP2B1, SENP1, ANKRD39, KCNAB2, RNMT, ASPSCR1, MAPK12,
ZYX, VTCN1, RHBDL3, YWHAE, TRPM4, ZFYVE26, TAF1A, PTPRT, CLDN3, ISOC2, ELK4
